Organism: Homo sapiens
Source: KEA3, GTEx.coexp library
Content: genes co-expressed with the kinase across GTEx samples

Co-expressed genes (300):
ABCB7, ABRAXAS2, ACTN2, ADCY9, ADRM1, ADSL, AFG3L2, AGO2, AIMP2, ALKBH1, ALPK3, ANKRD23, APBA3, ARAF, ART3, ASB10, ASB11, ASB12, ASB16, ASB2, ASB8, ATF1, ATG4A, BORCS6, BRF2,
C19orf47, C2orf68, CAB39, CACNG6, CAND2, CAV3, CDC26, CDKAL1, CHCHD3, CHMP1B, CHMP6, CHRNA10, CHRNB1, CKM, CLIP1, CMYA5, CNBP, COQ8A, COX10, CRNKL1, CTDNEP1, CUL4A, CYB5R1, CYREN, DCAF6,
DDX59, DEDD, DHRS7, DIAPH1, DNASE1L1, DNTTIP1, DPP9, DUSP13B, DYM, E2F6, ECPAS, EGLN1, EIF3C, EMC3, EMC6, ENDOG, ENO3, EPS15L1, ESRRA, EXOC8, EYA4, FARS2, FASTKD2, FASTKD5, FBXO38,
FEM1A, FHL3, FLII, GMPR, GNL3L, GNPAT, GPATCH3, GTPBP8, GYG1, GYS1, HCCS, HEXIM2, HIF1AN, HJV, HSPBAP1, IGF2R, IL6R, INTS12, IP6K3, JPH1, JSRP1, KANSL2, KBTBD4, KCMF1, KCNA7,
KCNJ11, KEAP1, KLHL21, KLHL30, KLHL38, KLHL40, KLHL41, KLHL8, KPNA1, KPNA3, KPNA4, LACTB, LBX1, LENG1, LINC02035, LMOD3, LRRC2, LSM10, LSMEM1, MACROD1, MAFA, MAPKAPK2, MAPKAPK3, MAVS, MCPH1,
MED11, MEMO1, METTL22, METTL25, MIF4GD, MIOS, MLX, MMADHC, MPPE1, MRLN, MRPL58, MRPS18A, MTFMT, MTMR14, MYBPC2, MYO18A, MYO18B, MYOM1, MYOM3, MYOZ1, MYPN, NEDD4, NFATC3, NFE2L1, NFYC,
NKIRAS2, NME6, NMNAT1, NOP9, NPLOC4, NR2C2, NRAP, NRDE2, NSMCE2, NT5C1A, NUBP1, NUDT19, OBSCN, OPTN, OSBPL11, P2RY2, PACSIN3, PANK4, PATL1, PCBD2, PCBP1, PDE4DIP, PFKM, PGM1, PHTF2,
PLAA, PLCL2, PLEKHF1, PLPP7, PMF1, POLR3E, POLR3GL, POPDC3, PPP3CB-AS1, PPP3CC, PPTC7, PRICKLE3, PRKAA2, PRKAR2A, PRKCQ, PROB1, PRPF18, PRUNE1, PSMC1, PSMD7, PTCD1, PYGM, QRSL1, RAB12, RAD23A,
RAPSN, RBM24, RNF123, RP9, RPAP3, RPL3L, RPP14, RPP25L, RPS6KA3, RPUSD4, RRAGD, RYR1, SGCA, SH2B2, SH3BGR, SH3GLB1, SHLD1, SIX4, SLC15A4, SLC29A2, SLC49A4, SMAP1, SMG1P5, SMTNL2, SMYD1,
SNORA31B, SNRNP35, SPPL2A, SPRTN, SPTB, SRL, SRRD, SSH2, STAC3, STK40, STRIT1, STYXL2, SYPL2, TACC2, TADA2B, TAF12-DT, TAF8, TCP11L2, TFIP11, THAP11, TIMM17B, TIMM29, TMED1, TMEM11, TMEM143,
TMEM186, TMEM233, TMEM38B, TMLHE, TMOD4, TNNI2, TOM1, TOX4, TRDN, TRIM52-AS1, TRIM54, TRIM63, TRIM72, TRMT2B, TTF1, TTN, TWF2, TXLNB, TYW2, UBE2D1, UBE2D3-AS1, UBE2G1, UBR2, UBR3, UCP3,
UFD1, UNC45B, USF3, USO1, USP13, USP28, USP38, USP39, UTP11, VWA8, WHAMM, YBX3, ZBTB43, ZNF106, ZNF143, ZNF407, ZNF41, ZNF438, ZNF586, ZNF592, ZNF672, ZNF784, ZNF865, ZNG1B, ZXDC

Kinase: RAF1 (Raf-1 proto-oncogene, serine/threonine kinase)
